# protein-disulfide reductase (glutathione) activity

Organism: Macaca mulatta
Source: Gene Ontology annotations
Aspect: molecular function
Evidence codes: IBA biological aspect of ancestor; IEA electronic annotation

Catalysis of the reaction: 2 glutathione + protein-disulfide = glutathione disulfide+ protein-dithiol.

Genes annotated directly (4):
- CLIC3 (chloride intracellular channel 3): enables, IEA
- DNAJC10 (DnaJ heat shock protein family (Hsp40) member C10): enables, IEA
- F7FG46: enables, IBA; IEA
- TXNDC12 (thioredoxin domain containing 12): enables, IEA

Identifier: GO:0019153
Synonyms: protein-disulphide reductase (glutathione) activity
Parent terms: is a protein-disulfide reductase activity; is a oxidoreductase activity, acting on a sulfur group of donors, disulfide as acceptor
